# Senile Plaques

Organism: Homo sapiens
Source: DisGeNET, all sources
Class: Acquired Abnormality

Score 0.3 or more (2):
- APP (amyloid beta precursor protein)
- MAOB (monoamine oxidase B)

Score 0.1 to 0.3 (14):
APOE, MAPT, PRNP, PSEN1, TREM2, PSEN2, GRN, ABCA7, VCP, SUCLA2, BACE1, CHMP2B, TMEM106B, C9orf72

Score below 0.1, mostly text-mined (233):
SNCA, GFAP, BDNF, SERPINA3, IDE, ADAM10, CASP3, IL6, MME, MPO, S100B, TNF, BCHE, CRK, CRP, MAPK14, HMOX1, IL1B, MAPK1, AIMP2, GRAP2, RTN3, AHSA1, RNF19A, POLDIP2,
COL25A1, ACHE, AIF1, CHAT, CHRNA4, GAP43, HSD17B10, HSPB1, HSPB2, ICAM1, IGF2, IL1A, LPL, LRP1, MAP2, PIK3CA, PIK3CB, PIK3CD, PIK3CG, MAPK8, MAPK9, CCL2, SORL1, TGFB1, TTR,
C1D, ADAP1, TARDBP, BACE2, NLRP3, A2M, ABCA1, ACTB, ACTG1, ACTG2, AEBP1, AGER, AGT, AGTR1, AKT1, ALB, ALOX5, APBA2, APBB1, APBB2, AQP4, ATM, CCND1, BGN, C1R,
CAST, RUNX1T1, SCARB1, CD70, CDK1, CDR1, CEBPD, CETN1, CETP, CGA, AKR1C4, CHGA, CLU, CREBBP, CST3, CTF1, CTSD, CTSK, CTSZ, CYP27A1, DAD1, DCN, ACE, SEPTIN1, DSCAM,
EIF4E, ENO2, FGF1, FOLH1, FPR2, MTOR, GLP1R, GLUL, GNAI1, GPC1, GPI, GRIN1, HTT, IGFALS, IL2, IL4, IL10, IL13, KNG1, LIF, LOX, MELTF, MT3, MX1, SEPTIN2,
NEU1, NRDC, NRGN, OLR1, P2RX7, PAEP, PDC, PDGFRB, POLD1, PPARA, PPP1R1A, EIF2AK2, PTEN, PTGDR, PTGDS, PZP, RAB3A, RBL2, OPN1LW, RTN1, S100A1, SORT1, S100A6, S100A9, SFRP1,
SLC25A1, SNCB, SNCG, SOD1, SYN1, SYP, TDO2, TFDP1, TGFB2, TLR3, TLR4, TRPC1, UBB, USF1, XK, XPNPEP1, SLC30A3, LRP8, REEP5, SRPX, PIK3R3, STK16, PABPC4, HSPB3, SLC33A1,
NOLC1, TAOK2, NTN1, ITM2B, AIM2, FHL5, TCL1B, HDAC9, ABCB6, TSHZ1, OGA, HPSE, CYP46A1, PPARGC1A, METAP2, ACOT7, NLRP1, MMRN1, RAB3GAP1, SIRT1, SH2B1, HSPB8, SEZ6L2, HPGDS, TMEM176B,
TMEM230, HOOK2, RMDN1, SDF4, HOOK1, GSAP, TREM1, RMDN3, SYBU, PAG1, PCBP4, APMAP, NDRG2, HPSE2, WNK1, NDFIP1, HOOK3, ECRG4, TPH2, HSPB6, RMDN2, FSIP1, FOLH1B, SYPL2, TAS2R62P,
ACTBL2, MIR132, POTEKP, MIR342, POTEM, SCFV, BACE1-AS, PGR-AS1

UMLS: C0333463
